# microcephaly-complex motor and sensory axonal neuropathy syndrome

Organism: Homo sapiens
Source: GenCC gene-disease validity submissions

Genes (1):
- VRK1 (VRK serine/threonine kinase 1): supportive (autosomal recessive, Orphanet) PMID:24126608

Identifier: MONDO:0018507
